regulation of metal ion transport (GO:0010959)
Caenorhabditis elegans, WormEnrichr library Coexpression Predicted GO Biological Process 2018

Set type: genes predicted for the term from their co-expression with genes already linked to it

Genes (200):
gar-2 unc-36 ipp-5 twk-18 mec-1 tmc-1 dyf-6 cpna-5 unc-96 dop-3 kin-36 mab-9 tpa-1 lgc-39 snn-1 ser-2 unc-47 kvs-1 flp-16 unc-77 cdk-14 mec-17 tni-4 mapk-15 npr-16
unc-14 acy-1 kin-2 tbc-16 feh-1 cca-1 eat-16 kin-1 fos-1 gar-3 marc-5 unc-13 tig-2 amt-3 mec-9 asd-2 ckr-2 stn-1 tnc-2 glr-5 sad-1 qui-1 tnt-4 odr-2 dyc-1
unc-9 cha-1 lad-2 unc-4 dat-1 rfip-1 jph-1 rab-37 rgs-1 acy-2 sng-1 C04F12.8 calf-1 lin-2 acr-12 ceh-18 ins-1 unc-86 sup-9 scd-2 ptb-1 acr-8 npr-3 twk-8 svh-5
unc-10 ptp-3 pdfr-1 gbb-2 lron-14 bug-1 gcy-8 pde-4 exc-7 snt-3 lgc-38 dop-5 sulp-1 che-2 glc-3 tag-180 rgs-3 unc-7 egl-8 egl-2 ccb-1 unc-104 set-30 gbb-1 Y67D8C.9
M03C11.1 twk-13 flp-9 sol-1 trk-1 plx-2 ubc-17 dop-2 lev-1 unc-17 unc-58 unc-49 cmk-1 trp-1 F21D12.3 pde-1 syd-1 gsa-1 abts-3 klu-1 unc-43 ras-1 tom-1 glr-1 mec-2
dlk-1 plc-1 unc-79 cka-2 madd-4 egl-19 egl-30 mec-3 F10E7.9 twk-17 snf-11 lgc-55 kin-29 twk-48 ptl-1 cdkl-1 aat-5 gpa-7 tax-6 unc-41 slo-1 unc-82 che-3 bbs-8 flp-8
Y42A5A.1 frm-3 twk-43 ncx-4 rga-6 che-12 ric-3 acc-4 nhr-3 sem-4 unc-8 sbt-1 tyra-3 nca-2 gar-1 aex-6 mca-2 aex-3 clip-1 mec-7 hlh-30 ckk-1 avr-14 F43C9.2 unc-73
acr-2 snt-1 lgc-34 jnk-1 rbf-1 snt-4 rab-3 lgc-46 unc-103 uig-1 unc-18 rrc-1 nhr-31 unc-2 atgp-1 glc-4 inpp-1 slo-2 saeg-1 cal-4 unc-25 cdka-1 mec-18 unc-80 gpa-2
